# PD082562

Organism: Homo sapiens
Source: Probes & Drugs

Targets (4):
- PIK3CB (phosphatidylinositol-4,5-bisphosphate 3-kinase catalytic subunit beta): biochemical pActivity 8.89; cellular pActivity 8.39
- PIK3CD (phosphatidylinositol-4,5-bisphosphate 3-kinase catalytic subunit delta): biochemical pActivity 7.4
- PIK3CA (phosphatidylinositol-4,5-bisphosphate 3-kinase catalytic subunit alpha): biochemical pActivity 5.6
- PIK3CG (phosphatidylinositol-4,5-bisphosphate 3-kinase catalytic subunit gamma): biochemical pActivity 5.8
